GO term: ganglioside catabolic process
Species: Gallus gallus
Database: Gene Ontology annotations
Description: The chemical reactions and pathways resulting in the breakdown of ganglioside, a ceramide oligosaccharide carrying, in addition to other sugar residues, one or more sialic residues.
Identifier: GO:0006689
Synonyms: ganglioside breakdown; ganglioside catabolism; ganglioside degradation
Parent terms: is a ganglioside metabolic process; is a glycosphingolipid catabolic process; is a ceramide catabolic process
Aspect: biological process
Evidence codes: IBA biological aspect of ancestor; IEA electronic annotation

Genes annotated directly (2):
- GLB1 (galactosidase beta 1): involved in, IEA
- GM2A (GM2 ganglioside activator): involved in, IEA; IBA

Genes annotated directly: involved in, IBA; IEA (5):
HEXA HEXB NEU2 NEU3 NEU4
